Transcription factor: GLIS3 (GLIS family zinc finger 3)
Species: Homo sapiens
Database: ChEA3 tissue library, pancreas
Content: genes co-expressed with the factor in samples of this tissue

Co-expressed genes (300):
SUSD6, MFSD6, BEND7, MYO1B, IL6ST, ABHD2, AFF4, SETD7, FYCO1, IL1R1, CCDC47, XPR1, CYB561D1, MAP2, NR3C2, SEC24D, ACVR1, PDZD8, CD59, SCARB2, SORT1, MYO5B, JAK1, MEGF9, ACVR1B,
FNIP2, PALM2AKAP2, AFF1, NFIL3, CREB3L2, DYNLL2, WLS, TBC1D9, ZMYND11, ATRN, IDS, SRPRA, COBL, PPP2CB, FOXO1, SIK2, MAP7, PGRMC2, KLHDC10, MYO1D, GNG12, C6orf89, NRCAM, SLC4A4, KIF3B,
PRRC1, PRDM4, CLDN12, PLPP6, NEO1, ATP1A1, COBLL1, TGOLN2, GABRB3, SEC63, TNKS2, TAPT1, PLEKHM3, AKAP11, ARCN1, SYT11, SIK3, AMIGO1, XBP1, CPD, BPNT2, CTDSP2, FAM47E-STBD1, UBR3, MACO1,
UBL3, TAB2, CYP7B1, ADORA2BP1, GAREM1, BMI1, PTP4A1, RGL1, PKD2, SSR1, PCDHGA2, CDC50B, CDH1, SEC31A, VWA5A, UFL1, KIDINS220, CCDC6, ARNT2, WASL, SPIN1, RBM47, RAPH1, DUSP16, BACE1,
ZFAND5, ATP9A, DCDC2, DCTN4, PTPRM, LONRF2, AHCYL1, HIPK1, UGDH, GOLPH3, SOCS5, USP38, SEC24B, SGPP2, TXNDC11, TOM1L1, HIF1A, TUNAR, ZNF664, CPNE3, ATP6V1B2, TP53INP2, SMAD4, ZFP28, OSBP,
SYN1, MID2, BICC1, NUDT9, PITPNA, ATXN1L, IFNAR1, ST8SIA3, GCNT4, INA, SCAMP5, PPP3CB, SYBU, SPRYD3, CSDE1, RAB14, RP11-554D14.2, PITRM1, CMTM4, NCKAP1, UNC13A, SLC6A17, RAB5B, GSR, YPEL2,
UGT2A3, SEL1L3, PAPSS2, RTL6, AL022345.7, PRSS44P, PTPRK, AF186192.5, UBQLN2, RGP1, TMEM167B, ZDHHC2, CCDC149, PPM1E, PGBD5, PJA2, FMN2, EGLN1, TRAM1, ATP10D, MGAT4A, BCL2L2, NBR1, MARK1, PDCD6IP,
PAFAH1B1, LHFPL2, PTPN3, HOOK1, ATP1B1, TACC1, PTBP3, KLHL2, JAZF1, ATF6, DCAF10, BTRC, RALGAPA2, ZFYVE9, CLCN3, SHISAL1, DNAJC6, DUSP3, SNX19, MTMR3, RNF103, RAB11FIP1, NR3C1, AP1G1, ATXN7L3B,
DENND11, NSF, TNKS, VAT1L, ATP6V0A1, BCL9, KIAA0232, LMBRD1, HCN4, RP11-554D14.4, EPB41L4B, CTSO, EPAS1, UBE2J1, KIAA0319, ELL2, TBC1D20, SNAP91, ANKRD34C, CDC50A, TRAF6, DYRK2, RP5-862P8.2, KDR, ARFGAP3,
ENPP4, MTUS1, CERK, CD93, FBXO3, RRAGA, GPR27, PARM1, VEZF1, STAT3, CORO2B, VSTM4, EFL1, TMED10, GABARAPL1, ECPAS, RNF19B, GNAS, MORF4L1, RHOQ, SPPL2A, GOLM2, G3BP2, GCLC, FEM1B,
ARMCX4, EDNRB, SYT13, CLINT1, FBXO25, PAPOLA, LAMP2, EXD2, SRXN1, MAP6, APPL2, ESM1, MAGEE1, KLF10, BMPR2, PUM1, SLC23A2, SEL1L, SLC39A6, EDIL3, TM9SF2, SLC27A6, RAB39B, PCDHA6, EDNRA,
SLC2A13, RCAN2, ARHGAP44, PEG10, ATMIN, DIP2B, KLHL9, SLC31A1, USO1, HIVEP2, DIP2C, FNDC3A, PRICKLE2, IL36R, TATDN2, EFCAB14, EDEM3, KCNK9, SDR42E1, ANKH, MAP9, ALKAL2, PABPC1P4, SEPTIN3, IGSF11
